GO term: protein binding (part 12 of 22)
Species: Mus musculus
Database: Gene Ontology annotations
Description: Binding to a protein.
Identifier: GO:0005515
Synonyms: protein amino acid binding
Parent terms: is a binding
Child terms with annotated genes: SNARE binding (113); opsonin binding (22); complement binding (26); farnesylated protein binding (1); G-protein alpha-subunit binding (43); fibronectin binding (40); p53 binding (76); opsin binding (5); dystroglycan binding (14); signaling receptor binding (1476); calmodulin binding (125); lamin binding (18); profilin binding (12); beta-catenin binding (115); cytoskeletal protein binding (1001); transcription factor binding (654); Wnt-protein binding (30); growth factor binding (144); enzyme binding (2388); protein domain specific binding (804); cytokine binding (146); clathrin binding (51); cyclin binding (35); hemoglobin binding (10); GTP-dependent protein binding (27); beta-2-microglobulin binding (26); kininogen binding (4); heat shock protein binding (155); translation initiation factor binding (38); G-protein beta-subunit binding (26); G-protein gamma-subunit binding (3); haptoglobin binding (4); ubiquitin-like protein binding (115); copper-dependent protein binding (3); GTPase activating protein binding (21); apolipoprotein binding (18); very-low-density lipoprotein particle binding (5); inhibin binding (5); nodal binding (5); co-receptor binding (12); histone binding (163); identical protein binding (2563); X11-like protein binding (1); ATP-dependent protein binding (12); laminin binding (32); proteoglycan binding (53); angiostatin binding (4); phosphatidylinositol 3-kinase binding (43); insulin binding (5); insulin receptor substrate binding (15); transmembrane transporter binding (179); S100 protein binding (14); bone sialoprotein binding (1); alpha-catenin binding (12); gamma-catenin binding (14); dynein light chain binding (12); dynein heavy chain binding (15); dynein intermediate chain binding (40); TRAIL binding (3); SMAD binding (87)
Aspect: molecular function
Further genes annotated only to more specific terms: 3836
Evidence codes: IDA direct assay; IGI genetic interaction; IMP mutant phenotype; IPI physical interaction; ISS sequence or structural similarity

Genes annotated directly, continued:
- Mecom: enables, IPI with Mbd3 (occurs in nuclear speck) PMID:18500823; IPI with Mbd3 PMID:18500823; IPI with Suv39h1 PMID:18619962; IPI with Fos PMID:22308434
- Mecp2: enables, IPI with UniProtKB:O35846 PMID:15696166; IPI with Atrx (has input Atrx) PMID:17296936; IPI with Atrx (occurs in nucleus) PMID:17296936; IPI with Creb1 (has input Creb1) PMID:18511691; 15 more
- Med1: enables, IPI with Nr4a3 PMID:12709428; IPI with Rara PMID:16723356; IPI with Cebpb (has input Cebpb) PMID:18339625; IPI with Clock PMID:24043798; 2 more
- Med11: enables, IPI with UniProtKB:Q15528 PMID:24882805; IPI with UniProtKB:Q9H204 PMID:24882805; IPI with UniProtKB:Q9NVC6 PMID:24882805; IPI with UniProtKB:Q9NX70 PMID:24882805
- Med12: enables, IPI with Cdk8 PMID:20720539; IPI with UniProtKB:P37173 (occurs in cytoplasm) PMID:23178117; IPI with Cdk8 PMID:25344755
- Med17: enables, IPI with Rela PMID:19338389
- Med19: enables, IPI with Med31 PMID:12584197; IPI with UniProtKB:O95402 PMID:24882805
- Med20: enables, IPI with UniProtKB:Q9BUE0 PMID:12584197; IPI with UniProtKB:O75586 PMID:24882805; IPI with UniProtKB:Q6P2C8 PMID:24882805; IPI with UniProtKB:Q9BUE0 PMID:24882805; 3 more
- Med21: enables, IPI with PR:Q9D828 (has input PR:Q9D828) PMID:11591653
- Med25: enables, IPI with Wwp2 (has input Wwp2) PMID:21427722
- Med26: enables, IPI with Znrd2 (has input Znrd2) PMID:11591653
- Med28: enables, IPI with Grb2 (has input Grb2) PMID:15467741
- Med30 (mediator complex subunit 30): enables, IPI with Med28 (has input Med28) PMID:11591653; IPI with UniProtKB:Q15528 PMID:12584197; IPI with UniProtKB:Q6P2C8 PMID:12584197; IPI with UniProtKB:Q9NVC6 PMID:12584197; 7 more
- Med31: enables, IPI with Med19 PMID:12584197
- Med4: enables, IPI with Med9 (has input Med9) PMID:14638676
- Med6: enables, IPI with Tprg1l (has input Tprg1l) PMID:11591653
- Med8: enables, IPI with UniProtKB:O75586 PMID:24882805; IPI with UniProtKB:Q15528 PMID:24882805; IPI with UniProtKB:Q6P2C8 PMID:24882805; IPI with Med30 PMID:24882805; 4 more
- Med9: enables, IPI with Med4 (has input Med4) PMID:14638676
- Mef2a: enables, IPI with Klf15 (has input Klf15) PMID:12097321; IPI with Nfix PMID:20178747; IPI with Myog PMID:7973707
- Mef2c: enables, IPI with Ncoa2 (has input Ncoa2) PMID:12130539; IPI with Mapk7 PMID:14515274; IPI with Mamstr PMID:16818234; IPI with Myocd PMID:16818234; 5 more
- Mef2d: enables, IPI with Irf8 (has input Irf8) PMID:25331958
- Megf8: enables, IPI with Mgrn1 PMID:32966817; IPI with Mosmo PMID:34486668
- Mei4 (meiotic double-stranded break formation protein 4): enables, IPI with Rec114 (has input Rec114) PMID:20551173; IPI with Rec114 PMID:20551173; IPI with Iho1 PMID:30569039; IPI with Rec114 PMID:30569039
- Meig1: enables, IPI with Spag16 (has input Spag16) PMID:15328412; IPI with Pacrg PMID:19805151; IPI with Pacrg (occurs in spermatid; has input Pacrg) PMID:25715396
- Meikin: enables, IPI with Cenpc1 (has input Cenpc1) PMID:25533956; IPI with Plk1 (has input Plk1) PMID:25533956; IPI with Cenpc1 PMID:25533956; IPI with Plk1 PMID:25533956
- Meiob: enables, IPI with Spata22 PMID:24240703; IPI with Rpa2 PMID:24240703; IPI with Brca2 PMID:32345962; IPI with Brme1 PMID:32345962; 1 more
- Meioc: enables, IPI with Ythdc2 (occurs in cytoplasm) PMID:26742488; IPI with UniProtKB:Q9H6S0 PMID:26742488; IPI with Ythdc2 PMID:28380054; IPI with Ythdc2 PMID:29033321; 1 more
- Meiosin: enables, IPI with Stra8 PMID:32032549
- Meis1: enables, IPI with Pknox1 (has input Pknox1) PMID:10373562; IPI with Pbx1 (has input Pbx1) PMID:9315626; IPI with Hoxa9 (has input Hoxa9) PMID:9343407; IPI with Hoxd12 (has input Hoxd12) PMID:9343407; 6 more
- Melk: enables, IPI with Map3k5 PMID:18948261
- Men1: enables, IPI with Smad1 (has input Smad1) PMID:15150273; IPI with Smad5 (has input Smad5) PMID:15150273; IPI with Runx2 (has input Runx2) PMID:15150273; IPI with Smad3 (has input Smad3) PMID:15150273; 3 more
- Mesd: enables, IPI with UniProtKB:O75581 PMID:16989816; IPI with Lrp6 (has input Lrp6) PMID:18505367; IPI with Lrp4 PMID:24140340
- Mest: enables, IPI with UniProtKB:O75581 PMID:21375506
- Met: enables, IPI with UniProtKB:P14210 PMID:18585357; IPI with Kdr PMID:22789536; IPI with Cbl PMID:24440350; IPI with Syngap1 PMID:27086544; 3 more
- Metap2: enables, IPI with Mapk1 (has input Mapk1) PMID:15544353; IPI with Mapk3 (has input Mapk3) PMID:15544353; IPI with Eif2s1 (has input Eif2s1) PMID:15544353
- Mettl14: enables, IPI with Mettl3 PMID:24394384
- Mettl23: enables, IPI with Tet3 PMID:28930672; IPI with Stpg4 PMID:28930672
- Mettl3: enables, IPI with Mettl14 PMID:24394384
- Mfap2: enables, IPI with Jag1, Jag2 PMID:15788413; IPI with Vwf (has input Vwf) PMID:18281502
- Mfap5 (microfibrillar associated protein 5): enables, IPI with Dll1, Jag1, Jag2 PMID:15788413; IPI with Bmp2 PMID:23963447; IPI with Tgfb2 PMID:23963447
- Mff: enables, IPI with Dnm1l (has input Dnm1l) PMID:21149567; IPI with Dnm1l, 4930550C14Rik PMID:30059978; IPI with Dnm1l PMID:30914652
- Mfn1 (mitofusin 1): enables, IPI with Mfn2 (has input Mfn2) PMID:12527753; IPI with Mfn1 (has input Mfn1) PMID:12527753; IPI with Bax (has input Bax) PMID:20671748; IPI with Bcl2l1 (has input Bcl2l1) PMID:20671748; 2 more
- Mfn2: enables, IPI with Mfn2 (has input Mfn2) PMID:12527753; IPI with Mfn1 (has input Mfn1) PMID:12527753; IPI with Bak1 PMID:17606912; IPI with UniProtKB:Q16611 PMID:17606912; 5 more
- Mfng: enables, IPI with Myo16 PMID:21946561
- Mfrp: enables, IPI with C1qtnf5 (occurs in basal plasma membrane; occurs in membrane; occurs in apical plasma membrane) PMID:16600989; IPI with C1qtnf5 (occurs in basal plasma membrane; occurs in membrane; occurs in apical plasma membrane) PMID:17122143
- Mfsd1: enables, IPI with Glmp PMID:31661432; IPI with Glmp PMID:32959924
- Mfsd6l (major facilitator superfamily domain containing 6-like): enables, IPI with Spaca1 PMID:38909778
- Mgarp: enables, IPI with UniProtKB:Q8IXI1 PMID:19528298; IPI with UniProtKB:Q8IXI2 PMID:19528298; IPI with UniProtKB:Q8R2H7 PMID:19528298; IPI with UniProtKB:Q9UPV9 PMID:19528298
- Mgrn1: enables, IPI with UniProtKB:O00213 PMID:25342469; IPI with Megf8 PMID:32966817; IPI with Mosmo PMID:34486668
- Mib1: enables, IPI with Dll3 (has input Dll3) PMID:16000382; IPI with Dll1 (has input Dll1) PMID:16000382; IPI with Dll4 (has input Dll4) PMID:16000382; IPI with Jag1 (has input Jag1) PMID:16000382; 4 more
- Mib2: enables, IPI with Tm9sf5 (has input Tm9sf5) PMID:34635817; IPI with Notch2 (has input Notch2) PMID:34635817
- Mical1: enables, IPI with UniProtKB:A4GW50 PMID:21730291; IPI with Stk38 PMID:21730291
- Mical2: enables, IPI with Mapk1 (has input Mapk1) PMID:18590835
- Micall1: enables, IPI with Acap2 PMID:23572513
- Micall2: enables, IPI with UniProtKB:P51153 PMID:16525024; IPI with UniProtKB:P51153 PMID:18332111; IPI with Actn4 (occurs in cell-cell junction) PMID:18332111
- Micu1: enables, IPI with Micu2 PMID:24560927; IPI with Micu3 PMID:38018177
- Micu2: enables, IPI with Micu1 PMID:24560927
- Mid1: enables, IPI with Mid1ip1 (has input Mid1ip1) PMID:15070402; IPI with Mid1ip1 PMID:15070402
- Mid1ip1: enables, IPI with Pts (has input Pts) PMID:11591653; IPI with Mid1 (occurs in fibroblast; has input Mid1) PMID:15070402; IPI with Mid1 PMID:15070402; IPI with UniProtKB:O00763 PMID:20457939; 5 more
- Mief1: enables, IPI with Dnm1l PMID:24508339; IPI with Dnm1l PMID:30914652
- Mief2: enables, IPI with Dnm1l PMID:24508339
- Mien1: enables, IPI with Gpx1 PMID:17503775
- Mill1: enables, IPI with B2m (has input B2m) PMID:16920948
- Mill2: enables, IPI with B2m (has input B2m) PMID:16920948
- Milr1: enables, IPI with Ptpn6 PMID:20526344; IPI with Ptpn11 PMID:20526344; IPI with Inpp5d PMID:20526344
- Minar2: enables, IPI with Notch2 PMID:32954300
- Mip: enables, IPI with Cryab (has input Cryab) PMID:18056999
- Mir128-1: enables, IPI with Lin28a (has input Lin28a) PMID:18604195
- Mir128-2 (microRNA 128-2): enables, IPI with Lin28a (has input Lin28a) PMID:18604195
- Mir205hg: enables, IPI with UniProtKB:P28069 (occurs in adenohypophysis) PMID:30982661
- Mir208b: enables, IPI with Ezh2 (has input Ezh2) PMID:24137001
- Mir744 (microRNA 744): enables, IPI with Ccnb1 (has input Ccnb1) PMID:22053081
- Mirlet7a-1: enables, IPI with Lin28a (has input Lin28a) PMID:18604195
- Mirlet7a-2: enables, IPI with Lin28a (has input Lin28a) PMID:19812317
- Mis18a: enables, IPI with Dnmt3a (has input Dnmt3a) PMID:22516971; IPI with Dnmt3b (has input Dnmt3b) PMID:22516971; IPI with Cenpc1 (has input Cenpc1) PMID:22516971
- Mis18bp1: enables, IPI with UniProtKB:P21333 PMID:21228480
- Misfa: enables, IPI with Vdac3 PMID:35228556
- Mitf: enables, IPI with Pias3 (has input Pias3) PMID:17442941
- Mixl1: enables, IPI with T (occurs in nucleus) PMID:22164283
- Mkln1: enables, IPI with UniProtKB:Q96S59 PMID:18710924; IPI with UniProtKB:Q9UMR3 PMID:21586270
- Mknk2: enables, IPI with Traf2 PMID:15102471; IPI with Mapk1 PMID:15102471
- Mkrn2 (makorin, ring finger protein, 2): enables, IPI with Rela PMID:28378844; IPI with Pdlim2 PMID:28378844
- Mks1 (MKS transition zone complex subunit 1): enables, IPI with Tctn1 PMID:21565611; IPI with UniProtKB:Q8K3E5 PMID:21565611; IPI with Tctn3 PMID:21565611; IPI with B9d1 PMID:21565611; 14 more
- Mkx: enables, IPI with Hdac1 (has input Hdac1) PMID:19235719; IPI with Sin3a (has input Sin3a) PMID:19235719
- Mlc1: enables, IPI with Hepacam (has input Hepacam) PMID:21419380
- Mlf1 (myeloid leukemia factor 1): enables, IPI with Nucleolin PMID:12176995; IPI with Ywhaz PMID:12176995; IPI with Dynll1 PMID:12176995; IPI with Nrbp1 PMID:12176995; 6 more
- Mlf2 (myeloid leukemia factor 2): enables, IPI with Rfx4 (has input Rfx4) PMID:18218630
- Mlkl: enables, IPI with Ripk3 PMID:22265413; IPI with Ripk3 PMID:26559832; IPI with Ripk3 PMID:27321907; IPI with Vdac1 PMID:38173512
- Mllt1: enables, IPI with Btk (has input Btk) PMID:11007757
- Mllt10: enables, IPI with Ctnnb1 PMID:21103407; IPI with Tcf4 PMID:21103407
- Mllt3: enables, IPI with Bcor (has input Bcor) PMID:12776190; IPI with Dot1l PMID:16636056; IPI with Ankrd6 (has input Ankrd6) PMID:19591803
- Mlph: enables, IPI with Rab27a PMID:11773082; IPI with Mapre1 (has input Mapre1) PMID:16247022; IPI with Rab27b PMID:18940604; IPI with Rab27a PMID:18940604
- Mlx: enables, IPI with Mlxip (has input Mlxip) PMID:12446771
- Mlxip: enables, IPI with Mlx (has input Mlx) PMID:12446771
- Mlxipl: enables, IPI with UniProtKB:Q9GZT8 PMID:15163635; IPI with Sri (part of positive regulation of insulin secretion involved in cellular response to glucose stimulus) PMID:22338092
- Mlycd: enables, IPI with Sirt4 PMID:23746352
- Mmrn2: enables, IPI with Clec14a (part of cell migration involved in sprouting angiogenesis; occurs in extracellular matrix; has input Clec14a) PMID:25745997
- Mnat1: enables, IPI with Ppargc1a (has input Ppargc1a) PMID:17276355; IPI with Cdk7 (has input Cdk7) PMID:17276355; IPI with Ppargc1b (has input Ppargc1b) PMID:17276355
- Mnd1: enables, IPI with Rad51 (has input Rad51) PMID:11591653
- Mns1: enables, IPI with Cfap65 PMID:34231842; IPI with Bbof1 PMID:37198331
- Mnt: enables, IPI with Hdac1 (has input Hdac1) PMID:16103876; IPI with Sin3a (has input Sin3a) PMID:16103876; IPI with Sin3b (has input Sin3b) PMID:16103876
- Moap1: enables, IPI with Rassf6 PMID:17404571
- Mob4: enables, IPI with Cttnbp2, Strn, Strn4 PMID:23015759
- Morc2a: enables, IPI with Morc2b PMID:29329290
- Morc2b: enables, IPI with Morc2a PMID:29329290
- Morf4l1: enables, IPI with Mrfap1 (has input Mrfap1) PMID:15367658; IPI with Kdm5b PMID:21448134
- Morn4: enables, IPI with UniProtKB:Q8K3H5 PMID:26754646
- Mosmo: enables, IPI with Megf8 PMID:34486668; IPI with Mgrn1 PMID:34486668
- Mospd3: enables, IPI with Tmem33 (has input Tmem33) PMID:11591653; IPI with Fam241b (has input Fam241b) PMID:11591653
- Mov10: enables, IPI with Fmr1 PMID:25464849; IPI with UniProtKB:P11369 PMID:28662698; IPI with Rbm46 PMID:36001654
- Mov10l1: enables, IPI with Piwil2 PMID:20534472; IPI with Piwil4 PMID:20534472; IPI with Piwil1 PMID:20534472; IPI with Hspa2 PMID:20547853; 3 more
- Mpdz: enables, IPI with UniProtKB:P10721 PMID:11018522; IPI with Cldn1 (has input Cldn1) PMID:11689568; IPI with F11r (has input F11r) PMID:11689568; IPI with Cldn1 PMID:11689568; 13 more
- Mpig6b: enables, IPI with Ptpn6, Ptpn11 PMID:23112346
- Mpp1: enables, IPI with Whrn PMID:16829577
- Mpp2: enables, IPI with Dlg1 (has input Dlg1) PMID:12351654; IPI with Cntnap2 PMID:25707359
- Mpp3: enables, IPI with UniProtKB:P28223, UniProtKB:P28335 PMID:14988405; IPI with Dlg1, Pals1 PMID:16519681; IPI with Htr2c (negatively regulates desensitization of G protein-coupled receptor signaling pathway) PMID:16914526; IPI with Cntnap2 PMID:25707359
- Mpv17l: enables, IPI with Htra2 PMID:18772386
- Mpz: enables, IPI with Kcnma1 (occurs in cytoskeleton; occurs in membrane) PMID:19423573
- Mpzl1: enables, IPI with Ptpn11 (has input Ptpn11) PMID:17440960
- Mrap2: enables, IPI with Mchr1 PMID:35311242
- Mrc1: enables, IPI with UniProtKB:P0DTC2 PMID:32766577
- Mre11a: enables, IPI with Nbn PMID:17429352; IPI with Nbn PMID:18854157; IPI with Ager PMID:28977635; IPI with Cyren PMID:30017584
- Mreg (melanoregulin): enables, IPI with Dctn1 (has input Dctn1) PMID:23523350; IPI with Rilp (has input Rilp) PMID:23523350
- Mrfap1: enables, IPI with Rb1 (has input Rb1) PMID:15367658; IPI with Morf4l1 (has input Morf4l1) PMID:15367658
- Mrln: enables, IPI with Atp2a2 (has input Atp2a2) PMID:25640239; IPI with Atp2a3 (has input Atp2a3) PMID:25640239; IPI with Atp2a1 (has input Atp2a1) PMID:25640239; IPI with Atp2a1 PMID:25640239; 1 more
- Mroh2b: enables, IPI with Prkaca PMID:27105888; IPI with UniProtKB:Q01755 PMID:27105888
- Mrpl44: enables, IPI with Taco1 (has input Taco1) PMID:27319982
- Mrps14: enables, IPI with Liat1 PMID:25369936
- Mrps15 (mitochondrial ribosomal protein S15): enables, IPI with Mettl17 PMID:31487196
- Mrps27: enables, IPI with Taco1 (has input Taco1) PMID:27319982; IPI with Mettl17 PMID:31487196
- Mrtfa: enables, IPI with Srf PMID:12732141; IPI with Kdm3a (has input Kdm3a) PMID:17991879; IPI with UniProtKB:P60709 PMID:19008859; IPI with UniProtKB:P68135 PMID:19008859; 4 more
- Mrtfb: enables, IPI with Srf PMID:12397177; IPI with Kdm3a (has input Kdm3a) PMID:17991879
- Ms4a10: enables, IPI with Ms4a10 (has input Ms4a10) PMID:11591653; IPI with Fam241b (has input Fam241b) PMID:11591653
- Ms4a3 (membrane-spanning 4-domains, subfamily A, member 3): enables, IPI with Cdkn3 (has input Cdkn3) PMID:15704002
- Msl1 (male specific lethal 1): enables, IPI with Ecm2 PMID:17335777; IPI with Ttc4 PMID:17335777; IPI with Pih1d1 PMID:17335777; IPI with Kat8 PMID:17335777
- Msln: enables, IPI with UniProtKB:Q8WXI7 PMID:19075018
- Msn: enables, IPI with Spag6l (has input Spag6l) PMID:31146259; IPI with UniProtKB:P13838 PMID:9472040; IPI with Cd44 PMID:9472040; IPI with Icam2 PMID:9472040
- Mstn: enables, IPI with Wfikkn2 (has input Wfikkn2) PMID:12595574; IPI with UniProtKB:Q8TEU8 PMID:18596030; IPI with UniProtKB:Q96NZ8 PMID:18596030
- Msx1: contributes to, IPI with Sp1 PMID:10215616; IPI with Tbp PMID:10215616; IPI with UniProtKB:P45481 PMID:10215616 | enables, IPI with H1f5 PMID:15192231; IPI with Ndn PMID:15272023; IPI with Pax9 (has input Pax9) PMID:15721141; IPI with Pias1 PMID:16600910; 5 more
- Msx2: enables, IPI with Spen (has input Spen) PMID:10451362; IPI with Maged1 PMID:11084035; IPI with Maged1 PMID:11959851; IPI with Ndn PMID:15272023; 1 more
- Msx3 (msh homeobox 3): enables, IPI with Sp1 (has input Sp1) PMID:1909605
- Mta1: enables, IPI with Hdac1 (has input Hdac1) PMID:11836251; IPI with Hdac2 (has input Hdac2) PMID:11836251; IPI with Rbbp7 (has input Rbbp7) PMID:11836251; IPI with PR:Q9ER74 (has input PR:Q9ER74) PMID:11836251; 12 more
- Mta2: enables, IPI with Hdac1 (has input Hdac1) PMID:11836251; IPI with Hdac2 (has input Hdac2) PMID:11836251; IPI with Rbbp7 (has input Rbbp7) PMID:11836251; IPI with Mta1 (has input Mta1) PMID:11836251; 24 more
- Mta3: enables, IPI with Chd5 PMID:21931736; IPI with Hdac1 (has input Hdac1) PMID:22075476; IPI with Rad21 (occurs in ovary; has input Rad21) PMID:22075476; IPI with Chd4 (has input Chd4) PMID:22075476; 1 more
- Mtbp: enables, IPI with Mdm2 (has input Mdm2) PMID:10906133
- Mtch2: enables, IPI with Bid (has input Bid) PMID:20436477
- Mtcl1: enables, IPI with UniProtKB:Q7KZI7 PMID:23902687
- Mtcl2: enables, IPI with Clasp2 PMID:28550165
- Mtdh: enables, IPI with Rrs1 PMID:19433866; IPI with Snd1 PMID:24981741
- Mterf1a (mitochondrial transcription termination factor 1a): enables, IPI with UniProtKB:Q99497 PMID:21097510
- Mtf2: enables, IPI with Ezh1 PMID:20064376; IPI with Ezh2 PMID:20064376; IPI with Eed PMID:20064376
- Mtln: enables, IPI with Hadha PMID:29949755; IPI with Hadhb PMID:29949755; IPI with Cyb5r3 PMID:30796188
- Mtm1: enables, IPI with Des (occurs in Z disc; occurs in sarcolemma) PMID:21135508; IPI with Bin1 (occurs in I band) PMID:23917616
- Mtmr2: enables, IPI with Sbf2 (has input Sbf2) PMID:16399794
- Mtmr7: enables, IPI with Mtmr9 (has input Mtmr9) PMID:12890864
- Mtmr9: enables, IPI with Mtmr7 (has input Mtmr7) PMID:12890864
- Mtor: enables, IPI with UniProtKB:Q13541 PMID:12150926; IPI with UniProtKB:Q8N122 PMID:12150926; IPI with Eif3f PMID:16541103; IPI with Pml (has input Pml) PMID:16915281; 19 more
- Mtss1: enables, IPI with Prkci PMID:23446420; IPI with Pard3 PMID:23446420
- Mttp: enables, IPI with Prap1 PMID:33168624; IPI with UniProtKB:Q8R4U2 PMID:17635917
- Muc17: enables, IPI with Pdzk1 PMID:17990980
- Muc2: enables, IPI with Fcgbp (occurs in intestine mucosa; has input Fcgbp) PMID:19411636; IPI with UniProtKB:Q8K0P6 PMID:19432394
- Muc20: enables, IPI with PR:P16056 (has input PR:P16056) PMID:15314156
- Muc5ac: enables, IPI with Tff1 (has input Tff1) PMID:10611155
- Mup4: enables, IPI with Aqp5 (has input Aqp5) PMID:18696337
- Musk: enables, IPI with PR:O88643 (has input PR:O88643) PMID:12165471; IPI with Dvl1 (has input Dvl1) PMID:12165471; IPI with Fnta PMID:14622576; IPI with Rnf31 (has input Rnf31) PMID:14678832; 10 more
- Mxd1: enables, IPI with Sin3a PMID:7889570
- Mxd3: enables, IPI with Max (has input Max) PMID:10229200; IPI with Max (has input Max) PMID:8521822; IPI with Sin3a (has input Sin3a) PMID:8521822; IPI with Sin3b (has input Sin3b) PMID:8521822
- Mxd4: enables, IPI with Max (has input Max) PMID:10229200; IPI with Max (has input Max) PMID:8521822; IPI with Sin3a (has input Sin3a) PMID:8521822; IPI with Sin3b (has input Sin3b) PMID:8521822
- Mxi1: enables, IPI with Sin3a PMID:8649810
- Myb: enables, IPI with Hipk2 PMID:15082531; IPI with PR:Q922B6 (has input PR:Q922B6) PMID:16162816; IPI with Ep300 (has input Ep300) PMID:18684867; IPI with Mybbp1a (has input Mybbp1a) PMID:8302594; 1 more
- Mybbp1a: enables, IPI with Kpna2 PMID:12941609; IPI with Ppargc1a (has input Ppargc1a) PMID:14744933; IPI with Clock PMID:19129230; IPI with Cry1 PMID:19129230; 2 more
- Mybpc3: enables, IPI with Myh6 PMID:17075052; IPI with UniProtKB:P68135 PMID:19011110; IPI with Actc1 PMID:22982234; IPI with Myh6 PMID:22982234
- Myc: enables, IPI with Pim1 PMID:18438430; IPI with Pim2 PMID:18438430; IPI with Trim32 PMID:19269368; IPI with Max (occurs in nucleus) PMID:20211142; 8 more
- Mycbp: enables, IPI with Cfap65 PMID:39853433
- Mycbp2: enables, IPI with UniProtKB:Q96A23 PMID:12522145; IPI with UniProtKB:Q99829 PMID:12522145; IPI with UniProtKB:Q63633 PMID:18769030; IPI with Fbxo45 (has input Fbxo45) PMID:19398581
- Mycbpap: enables, IPI with Cfap70 PMID:39092789; IPI with Cfap65 PMID:39092789; IPI with Ccp110 PMID:39092789; IPI with Armc3 PMID:39704931; 1 more
- Mycl: enables, IPI with Max (has input Max) PMID:10229200
- Mycn: enables, IPI with Max (has input Max) PMID:10229200
- Myd88: enables, IPI with Il1r1 PMID:10854325; IPI with Irak1 PMID:10854325; IPI with Tirap (has input Tirap) PMID:11544529; IPI with Irak2 PMID:11544529; 28 more
- Myh10: enables, IPI with UniProtKB:P40424 PMID:12724421; IPI with Myl7 (has input Myl7) PMID:15663482; IPI with Kif26b PMID:20439720; IPI with UniProtKB:Q13286 PMID:20850431
- Myh6: enables, IPI with PR:O70468 (has input PR:O70468) PMID:17075052; IPI with UniProtKB:O70468 PMID:17075052; IPI with UniProtKB:O70468 PMID:22982234
- Myh8 (myosin, heavy polypeptide 8, skeletal muscle, perinatal): enables, IPI with Eef1a1 (has input Eef1a1) PMID:21689717
- Myh9: enables, IPI with Trpm7 (has input Trpm7) PMID:16407977; IPI with Trpm7 PMID:16407977; IPI with Rasip1 PMID:21396893; IPI with Trpm7 PMID:24855944; 2 more
- Myl10: enables, IPI with Dnm1 (occurs in retina; has input Dnm1) PMID:23746204
- Myl6: enables, IPI with Spata6 PMID:25605924
- Myl7: enables, IPI with Grin2a (has input Grin2a) PMID:15663482; IPI with Grin1 (has input Grin1) PMID:15663482; IPI with Grin2b (has input Grin2b) PMID:15663482; IPI with Myh10 (has input Myh10) PMID:15663482; 1 more
- Mylk: enables, IPI with UniProtKB:Q9JMG9 PMID:15102471
- Mylk2: enables, IPI with Mef2c PMID:18955699; IPI with UniProtKB:Q06413 PMID:21556048
- Mymk (myomaker, myoblast fusion factor): enables, IPI with Mymx PMID:28386024
- Mymx: enables, IPI with Mymk PMID:28386024
- Myo10: enables, IPI with Neo1 PMID:17237772
- Myo15a: enables, IPI with Whrn PMID:15590698; IPI with Whrn PMID:15654330; IPI with Eps8 PMID:21236676
- Myo16: enables, IPI with Mfng PMID:21946561; IPI with Nckap1 PMID:21946561; IPI with Arhgap26 PMID:21946561; IPI with Cyfip1 PMID:21946561; 1 more
- Myo1c: enables, IPI with Mycbp2 (has input Mycbp2) PMID:15976448; IPI with Plekhb1 PMID:15976448; IPI with Llph PMID:26961175
- Myo1d: enables, IPI with UniProtKB:P45381 PMID:22284616
- Myo3a: enables, IPI with Morn4 PMID:26754646; IPI with Espnl PMID:26926603; IPI with Espn PMID:26926603
- Myo3b: enables, IPI with Espn (has input Espn) PMID:22264607; IPI with Espnl PMID:26926603; IPI with Espn PMID:26926603
- Myo5a: enables, IPI with Rab27a (has input Rab27a) PMID:11266470; IPI with Trim2 (has input Trim2) PMID:11432975; IPI with Gfap (has input Gfap) PMID:12403814; IPI with Nefl (has input Nefl) PMID:12403814; 4 more
- Myo5b: enables, IPI with UniProtKB:Q6T3U4 PMID:29880681; IPI with Lima1 PMID:29880681
- Myo6: enables, IPI with Slc2a1 (has input Slc2a1) PMID:15975910; IPI with Gipc1 (has input Gipc1) PMID:15975910; IPI with Plekhg5 (has input Plekhg5) PMID:16467373; IPI with Gipc1 (has input Gipc1) PMID:16819522; 2 more
- Myo7a: enables, IPI with Ush1c (has input Ush1c) PMID:12485990; IPI with Whrn PMID:15590698; IPI with Ush1g (has input Ush1g) PMID:15590703; IPI with Ush1c (has input Ush1c) PMID:15590703; 11 more
- Myoc: enables, IPI with Olfm3 (has input Olfm3) PMID:12019210; IPI with Olfm3 PMID:12019210; IPI with Sncg PMID:16392033; IPI with Frzb PMID:19188438; 5 more
- Myocd: enables, IPI with Srf (has input Srf) PMID:11439182; IPI with Ep300 PMID:15601857; IPI with Hdac4 PMID:15601857; IPI with UniProtKB:Q9Z2V6 PMID:15601857; 14 more
- Myod1: enables, IPI with UniProtKB:P50463 PMID:10751147; IPI with Smad3 (has input Smad3) PMID:11711431; IPI with Ccnt2 PMID:12037670; IPI with Cdk9 PMID:12037670; 16 more
- Myog: enables, IPI with Fbxo22 (has input Fbxo22) PMID:19319192; IPI with Mef2a PMID:7973707; IPI with UniProtKB:P50463 PMID:9234731
- Myorg: enables, IPI with Igf2 (has input Igf2) PMID:19706595
- Myoz1 (myozenin 1): enables, IPI with Flna (has input Flna) PMID:11114196; IPI with Actn2 (has input Actn2) PMID:11114196
- Myoz3: enables, IPI with Tcap (has input Tcap) PMID:11842093; IPI with Ldb3 (has input Ldb3) PMID:11842093
- Mypop (Myb-related transcription factor, partner of profilin): enables, IPI with Pfn1 (has input Pfn1) PMID:15615774; IPI with Pfn2 (has input Pfn2) PMID:15615774
- Myrf: enables, IPI with Tmem98 PMID:30249802
- Myrip: enables, IPI with Rab27a (has input Rab27a) PMID:12590134; IPI with UniProtKB:Q62824 PMID:17827149; IPI with UniProtKB:Q62825 PMID:17827149
- Myt1: enables, IPI with Sin3b (has input Sin3b) PMID:15935060; IPI with UniProtKB:Q13547 PMID:15935060
- Myt1l: enables, IPI with Sin3b (has input Sin3b) PMID:15935060; IPI with Sin3b PMID:28379941
- Myzap: enables, IPI with Dsp PMID:20093627
- Mzb1: enables, IPI with Hsp90b1 PMID:21093319; IPI with Pdia3 PMID:21093319
- N4bp1: enables, IPI with Nedd4 (has input Nedd4) PMID:11717310; IPI with UniProtKB:Q96J02 PMID:17592138
- N4bp2: enables, IPI with Nedd4 (has input Nedd4) PMID:11717310
- N4bp2l2: enables, IPI with Snrpb2 (has input Snrpb2) PMID:18360097
- N4bp3: enables, IPI with Nedd4 (has input Nedd4) PMID:11717310
- Naa10: enables, IPI with PR:Q80UM3 (has input PR:Q80UM3) PMID:12888564
- Naa15: enables, IPI with Naa10 (has input Naa10) PMID:12888564
- Naa35: enables, IPI with Naa50 PMID:16484612
- Naa50: enables, IPI with Naa35 PMID:16484612
- Nacc1: enables, IPI with Sall4 PMID:20362541
- Naip2: enables, IPI with UniProtKB:Q2T728 PMID:21918512
- Naip5 (NLR family, apoptosis inhibitory protein 5): enables, IPI with UniProtKB:P06179 PMID:21918512; IPI with UniProtKB:Q48824 PMID:21918512; IPI with Nlrc4 PMID:23765277; IPI with UniProtKB:P06179 PMID:26449474; 6 more
- Naip6: enables, IPI with UniProtKB:Q48824 PMID:21918512
- Nalcn (sodium leak channel, non-selective): enables, IPI with Unc80 PMID:19092807; IPI with Chrm3 PMID:19575010; IPI with Unc79, Unc80 PMID:21040849; IPI with Unc80 PMID:21040849
- Nanog: enables, IPI with Pou5f1 PMID:17093407; IPI with Slc8a1 PMID:17093407; IPI with Nr0b1 (occurs in nucleus) PMID:17093407; IPI with Rif1 PMID:17093407; 11 more
- Nanos2: enables, IPI with Cnot7 PMID:20133598; IPI with Cnot1 PMID:20133598; IPI with Cnot3 PMID:20133598; IPI with Cnot6l PMID:20133598; 1 more
- Nanos3: enables, IPI with Pum2 PMID:18089289
- Nap1l1: enables, IPI with Map2k5 PMID:15102471; IPI with Setd1a PMID:29490266
- Nap1l2: enables, IPI with UniProtKB:Q9UHL9 PMID:26275350
- Napa: enables, IPI with Stx1a (occurs in CNS neuron (sensu Vertebrata); occurs in hippocampus; has input Stx1a) PMID:21040848; IPI with Napb (occurs in CNS neuron (sensu Vertebrata); occurs in hippocampus; has input Napb) PMID:21040848; IPI with Snap25 (occurs in CNS neuron (sensu Vertebrata); occurs in hippocampus; has input Snap25) PMID:21040848; IPI with Vamp2 (occurs in CNS neuron (sensu Vertebrata); occurs in hippocampus; has input Vamp2) PMID:21040848
- Napb: enables, IPI with Stx1a (has input Stx1a) PMID:21040848; IPI with Snap25 (occurs in CNS neuron (sensu Vertebrata); occurs in hippocampus; has input Snap25) PMID:21040848; IPI with Vamp2 (occurs in CNS neuron (sensu Vertebrata); occurs in hippocampus; has input Vamp2) PMID:21040848; IPI with Napa (occurs in CNS neuron (sensu Vertebrata); occurs in hippocampus; has input Napa) PMID:21040848
- Nasp: enables, IPI with H1f2 (has input H1f2) PMID:10893414; IPI with H1f4 (has input H1f4) PMID:10893414; IPI with H1f1 (has input H1f1) PMID:10893414; IPI with H1f3 (has input H1f3) PMID:10893414; 2 more
- Nbl1: enables, IPI with UniProtKB:O88279 PMID:15528323; IPI with UniProtKB:Q9WVC1 PMID:15528323
- Nbn: enables, IPI with Mre11a PMID:17429352; IPI with Mre11a PMID:18854157; IPI with Cyren PMID:30017584; ISS
- Nbr1: enables, IPI with UniProtKB:Q9GZQ8 PMID:19250911
- Ncam1 (neural cell adhesion molecule 1): enables, IPI with UniProtKB:P21741 PMID:10772929; IPI with Exoc7 (has input Exoc7) PMID:21389209; IPI with Exoc4 (has input Exoc4) PMID:21389209; IPI with Lrig2 (has input Lrig2) PMID:26651291; 2 more
- Ncapg2: enables, IPI with Tal1 (has input Tal1) PMID:14729962
- Ncbp1: enables, IPI with Srrt PMID:19632182; IPI with Per2 (has input Per2) PMID:22767893
- Ncdn: enables, IPI with Diaph1 PMID:18572016
- Ncf1: enables, IPI with Park7 PMID:26021615; IPI with Ncf2 (has input Ncf2) PMID:9490028; IPI with Ncf4 (has input Ncf4) PMID:9490028
- Ncf2: enables, IPI with Ncf4 PMID:21551061; IPI with Cybb PMID:21551061; IPI with Gbp7 PMID:21551061; IPI with Prdx6 PMID:23401562; 3 more
- Ncf4: enables, IPI with Ncf2 PMID:21551061; IPI with Ncf2 (has input Ncf2) PMID:9490028; IPI with Ncf1 (has input Ncf1) PMID:9490028
- Nck1: enables, IPI with PR:O88643 (has input PR:O88643) PMID:14580336; IPI with Abl1 PMID:15148308; IPI with Dok1 PMID:15148308; IPI with Tnk2 PMID:16777958; 1 more
- Nckap1: enables, IPI with Myo16 PMID:21946561; IPI with Nyap1 PMID:21946561; IPI with UniProtKB:Q8BM65 PMID:21946561
- Ncoa1: enables, IPI with Tead2 (has input Tead2) PMID:10934189; IPI with Nr1i3 (has input Nr1i3) PMID:11891224; IPI with Nr4a3 PMID:12709428; IPI with Nr4a1 (has input Nr4a1) PMID:15155786; 2 more
- Ncoa2: enables, IPI with Carm1 (has input Carm1) PMID:10381882; IPI with UniProtKB:P62508 PMID:10428842; IPI with Esrrg PMID:10428842; IPI with Dlx2 (has input Dlx2) PMID:11675124; 15 more
- Ncoa3: enables, IPI with PR:P45481 (has input PR:P45481) PMID:11823864; IPI with Nr4a3 PMID:12709428; IPI with Esrrb PMID:23019124; IPI with Nr0b1 PMID:27601327
- Ncoa7: enables, IPI with Atp6v1b1 PMID:34811399
- Ncor1: enables, IPI with PR:Q60698 (has input PR:Q60698) PMID:10049357; IPI with UniProtKB:P12755 PMID:10049357; IPI with UniProtKB:P12757 PMID:10049357; IPI with UniProtKB:P12757-1 PMID:10049357; 24 more
- Ncor2: enables, IPI with Hdac7 (has input Hdac7) PMID:10640276; IPI with PR:Q9Z2V6 (has input PR:Q9Z2V6) PMID:10640276; IPI with Nr6a1 (has input Nr6a1) PMID:11702949; IPI with Pparg (has input Pparg) PMID:15681609; 10 more
- Ncr1: enables, IPI with UniProtKB:P27918 PMID:28480349; IPI with UniProtKB:P27918-PRO_0000035863 PMID:28480349
- Ncstn: enables, IPI with Psen1 (has input Psen1) PMID:15474363; IPI with Psen2 (has input Psen2) PMID:15474363; IPI with Aph1a (has input Aph1a) PMID:15474363; IPI with Syvn1 PMID:19725872; 4 more
- Ndc80: enables, IPI with PR:Q9D828 (has input PR:Q9D828) PMID:11591653
- Nde1: enables, IPI with Tcp1 PMID:11163258; IPI with UniProtKB:P43034 PMID:11163258; IPI with Pcnt PMID:11163258; IPI with Dynll1 PMID:11163258; 14 more
- Ndel1: enables, IPI with Pafah1b1 PMID:11231056; IPI with Ywhae (has input Ywhae) PMID:12796778; IPI with Ywhae PMID:12796778; IPI with Pafah1b1 PMID:12796778; 10 more
- Ndfip1: enables, IPI with Nedd4 (has input Nedd4) PMID:11042109; IPI with Nedd4 PMID:11042109; IPI with Itch (occurs in T cell; has input Itch) PMID:17137798
- Ndn (necdin, MAGE family member): enables, IPI with E2f1 (has input E2f1) PMID:12198120; IPI with E2f4 (has input E2f4) PMID:12198120; IPI with UniProtKB:P08138 PMID:14593116; IPI with E2f1 PMID:14593116; 12 more
- Ndrg4: enables, IPI with Popdc1 PMID:24048452
- Ndst1: enables, IPI with Ext2 PMID:18337501
- Ndufa9: enables, IPI with Rab5if PMID:31536960
- Ndufs1: enables, IPI with Akap1 PMID:32072193
- Ndufs2 (NADH:ubiquinone oxidoreductase core subunit S2): enables, IPI with Cers2 PMID:32279995
- Ndufs3: enables, IPI with Rab5if PMID:31536960
- Ndufs8: enables, IPI with Rab5if PMID:31536960
